glucose transporter type 1 deficiency syndrome
Homo sapiens, Alliance of Genome Resources disease annotations

A glucose metabolism disease characterized by deficient glucose transport over the blood-brain barrier and reduced glucose availability in the central nervous system that has material basis in mutation in the SLC2A1 gene on chromosome 1p34.2.

Identifier: DOID:0070560
Synonyms: Glucose transport defect, blood-brain barrier; glucose transporter protein syndrome; Glucose transporter type1 (GLUT-1) deficiency; GLUT1 deficiency syndrome; GLUT1DS; PROGRESSIVE EXTRAPYRAMIDAL MOVEMENT DISORDER
Parent terms: is a autosomal genetic disease; is a syndrome; is a glucose metabolism disease
Child terms with annotated genes: glucose transporter type 1 deficiency syndrome 1 (1); dystonia 9 (1); glucose transporter type 1 deficiency syndrome 2 (1)
Evidence codes: IAGP association of genotype and phenotype

Associated genes (1):
- SLC2A1 (solute carrier family 2 member 1): implicated, IAGP PMID:20382060; IAGP PMID:22011817; IAGP PMID:9462754
